GMC 1-169
Homo sapiens, Probes & Drugs

Targets (11):
- ADRA1A (adrenoceptor alpha 1A): biochemical pActivity 7.92
- ADRA1B (adrenoceptor alpha 1B): biochemical pActivity 7.92
- ADRA1D (adrenoceptor alpha 1D): biochemical pActivity 7.92
- CHRM1 (cholinergic receptor muscarinic 1): cellular pActivity 5.92
- DRD1 (dopamine receptor D1): biochemical pActivity 7.19
- DRD2 (dopamine receptor D2): biochemical pActivity 6.85
- DRD3 (dopamine receptor D3): biochemical pActivity 7.28
- DRD4 (dopamine receptor D4): biochemical pActivity 6.92
- HRH1 (histamine receptor H1): biochemical pActivity 7.33
- HTR2A (5-hydroxytryptamine receptor 2A): biochemical pActivity 7.74
- HTR2C (5-hydroxytryptamine receptor 2C): biochemical pActivity 7.47
